Organism: Drosophila melanogaster
Source: TFLink, small-scale evidence

Targets (1):
- Or59b (Odorant receptor 59b): genetic interference [REDfly]; PMID 25760344, 20965965

Transcription factor: pdm3 (pou domain motif 3)
